Disease: autosomal recessive distal hereditary motor neuronopathy 10
Species: Xenopus laevis
Database: Alliance of Genome Resources disease annotations
Description: An autosomal recessive distal hereditary motor neuronopathy characterized by distal muscle weakness and atrophy predominantly affecting the lower limbs and resulting in gait abnormalities and that has material basis in homozygous or compound heterozygous mutation in the VRK1 gene on chromosome 14q32.
Identifier: DOID:0081429
Synonyms: distal hereditary motor neuropathy, autosomal recessive 10; HMNR10; VRK1-related motor neuron disease
Parent terms: is a autosomal recessive distal hereditary motor neuronopathy
Evidence codes: IEA electronic annotation

Associated genes (2):
- vrk1.L (VRK serine/threonine kinase 1 L homeolog): implicated via orthology, IEA based on VRK1 (Hsa)
- vrk1.S (VRK serine/threonine kinase 1 S homeolog): implicated via orthology, IEA based on VRK1 (Hsa)
